PhosphoSitePlus Phosphosite-Disease Associations
Organism: Homo sapiens
Source: Harmonizome
Disease-phosphosite associations curated from literature

## Huntington's disease
A neurodegenerative disease and an autosomal dominant disease that is characterized by unwanted choreatic movements, behavioral and psychiatric disturbances and dementia and has_material_basis_in expansion of CAG triplet repeats (glutamine) resulting in neuron degeneration affecting muscle coordination, cognitive abilities. (Human Disease Ontology, DOID_12858)
Genes: HTT, TP53

## diabetes mellitus
A metabolic disorder characterized by abnormally high blood sugar levels due to diminished production of insulin or insulin resistance/desensitization.. A heterogeneous group of disorders characterized by HYPERGLYCEMIA and GLUCOSE INTOLERANCE. (Experimental Factor Ontology, EFO_0000400)
Genes: AKT1, INSR, MAPK1, MAPK3

## scleroderma
A rheumatic disease and collagen disease that involves the abnormal growth of connective tissue, which supports the skin and internal organs. (Human Disease Ontology, DOID_419)
Genes: FLI1

## neurofibromatosis type 1
Neurofibromatosis type 1 (NF1) is a clinically heterogeneous, neurocutaneous, genetic disorder characterized by café-au-lait spots, iris Lisch nodules, axillary and inguinal freckling, and multiple neurofibromas. (Orphanet Rare Disease Ontology, Orphanet_636)
Genes: STAT3

## hepatitis
Genes: AKT1, FOXO1

## psoriasis
A common genetically determined, chronic, inflammatory skin disease characterized by rounded erythematous, dry, scaling patches. The lesions have a predilection for nails, scalp, genitalia, extensor surfaces, and the lumbosacral region. Accelerated epidermopoiesis is considered to be the fundamental pathologic feature in psoriasis. (Experimental Factor Ontology, EFO_0000676)
Genes: EIF4E, EIF4EBP1

## intraocular melanoma
An ocular cancer that has_material_basis_in melanocytes and is located_in the eye. (Human Disease Ontology, DOID_1752)
Genes: RB1

## XLP
Genes: LCK

## Xeroderma pigmentosum
An autosomal recessive disease that is characterized by a deficiency in the ability to repair ultraviolet damage that has_material_basis_in autosomal recessive inheritance of DNA repair. (Human Disease Ontology, DOID_0050427)
Genes: RARA

## myxoid liposarcoma
OMIM mapping confirmed by DO. [SN]. (Human Disease Ontology, DOID_5363)
Genes: FUS

## nephrogenic diabetes insipidus
An impaired renal function disease characterized by a complete or partial resistance of the kidneys to vasopressin (ADH). (Human Disease Ontology, DOID_12387)
Genes: AQP2

## PSP
Genes: MAPT, TH

## infertility
Inability to reproduce after a specified period of unprotected intercourse. Reproductive sterility is permanent infertility. (Experimental Factor Ontology, EFO_0000545)
Genes: BMP15

## gastric carcinoma
A stomach cancer that is located_in the stomach. (Human Disease Ontology, DOID_5517)
Genes: TLR4

## Fanconi's anaemia
Genes: FANCG

## ASD autism spectrum
Genes: FMR1

## DSPS
Genes: AANAT

## Bloom's syndrome
disease cluster belonging to disease group other (Genetic Association Database)
Genes: ATM, CHEK2, H2AX

## DM2
Genes: CELF1

## MPPH1
Genes: CCND2

## SLE
disease cluster belonging to disease group immune (Genetic Association Database)
Genes: ELF1, PRKCQ, S100A9, SNRNP70, SP1

## kidney cancer
A urinary system cancer that is located_in the kidney. (Human Disease Ontology, DOID_263)
Genes: AKT1, MDM2, MET

## HAM/TSP
Genes: NEFL

## synucleinopathy
A neurodegenerative disease that is characterized by the abnormal accumulation of aggregates of alpha-synuclein protein in neurons, nerve fibres or glial cells. (Human Disease Ontology, DOID_0050890)
Genes: SNCA

## cervical squamous cell carcinoma
A cervix carcinoma that has_material_basis_in squamous cells of the cervix. (Human Disease Ontology, DOID_3744)
Genes: MTOR, RPS6KB1

## myotonic dystrophy type1
A myotonic disease that is characterized by progressive muscle wasting and weakness affecting the distal skeletal and smooth muscles of lower legs, hands, neck, and face along with myotonia and cataracts and has_physical_basis_in the autosomal dominant inheritance of the DMPK gene containing an expansion of a CTG trinucleotide repeat in the non-coding region. (Human Disease Ontology, DOID_11722)
Genes: CELF1

## bipolar disprder
Genes: GSK3B

## glioblastoma
Genes: CTNNB1, STAT3

## DCM
Genes: HSPB6, TNNI3

## Emery-Dreifuss muscular dystrophy
A muscular dystrophy that chiefly affects muscles used for movement (skeletal) and heart (cardiac) muscle. (Human Disease Ontology, DOID_11726)
Genes: LMNA

